# Cowden syndrome 1

Organism: Mus musculus
Source: Alliance of Genome Resources disease annotations
Evidence codes: IEA electronic annotation; TAS traceable author statement

A Cowden syndrome that is characterized by macrocephaly, multiple noncancerous tumors and hamartomas, and dark freckles on the penis, and has material basis in heterozygous germline mutation in the PTEN gene on chromosome 10q23.

Associated genes (1):
- Pten (phosphatase and tensin homolog): implicated, TAS (Pten<tm1Ppp>) PMID:9697695; TAS (Pten<tm1Rps>) PMID:9990064; TAS (Pten<tm1Mak>) PMID:10910075 | implicated via orthology, IEA based on PTEN (Hsa) | marker via orthology, IEA based on PTEN (Hsa)

Identifier: DOID:0050657
Synonyms: BZS; CS; CWS1; macrocephaly, multiple lipomas and hemangiomata; macrocephaly, pseudopapilledema and multiple hemangiomas; macrocephaly, pseudopapilledema, and multiple hemangiomata
Parent terms: is a autosomal dominant disease; is a hemangioma; is a Cowden syndrome; is a Multiple Primary Neoplasms; is a Macrocephaly; is a Hereditary Neoplastic Syndromes
